Disease: congenital disorder of glycosylation type I
Species: Mus musculus
Database: Rat Genome Database disease ontology annotations
Description: A congenital disorder of glycosylation characterized by under-glycosylated serum glycoproteins.
Identifier: DOID:0050570
Synonyms: congenital disorder of glycosylation type 1
Parent terms: is a congenital disorder of glycosylation
Child terms with annotated genes: muscular dystrophy-dystroglycanopathy (limb-girdle) 15 type C (1); developmental and epileptic encephalopathy 36 (1); congenital disorder of glycosylation Ia (6); congenital disorder of glycosylation Iaa (1); congenital disorder of glycosylation Ib (1); congenital disorder of glycosylation Ic (1); congenital disorder of glycosylation Id (1); congenital disorder of glycosylation Ie (1); congenital disorder of glycosylation If (1); congenital disorder of glycosylation Ig (2); congenital disorder of glycosylation Ih (1); congenital disorder of glycosylation Ii (5); congenital disorder of glycosylation Ij (1); congenital disorder of glycosylation Ik (1); congenital disorder of glycosylation Il (2); congenital disorder of glycosylation Im (1); congenital disorder of glycosylation In (1); congenital disorder of glycosylation Ip (1); congenital disorder of glycosylation Iq (1); congenital disorder of glycosylation Ir (1); congenital disorder of glycosylation It (1); congenital disorder of glycosylation Iu (1); congenital disorder of glycosylation Iw (2); congenital disorder of glycosylation Ix (1); congenital disorder of glycosylation Iy (1); congenital disorder of glycosylation Icc (1); Congenital disorder of glycosylation, type 1DD (1); Congenital disorder of glycosylation, type 1EE (1)
Evidence codes: IAGP association of genotype and phenotype; ISO sequence orthology

Genes annotated directly (2):
- Pmm2 (phosphomannomutase 2): IAGP from MouseDO; ISO from ClinVar PMID:10386614
- Alg1 (ALG1 chitobiosyldiphosphodolichol beta-mannosyltransferase): ISO from ClinVar PMID:17576681

Further genes annotated to more specific terms (38):
Ddost Igfbp3 Igf1 Rft1 Dpagt1 Ssr4 Alg6 Alg11 Igf2 Cacna1d Mpdu1 Alg3 Pgm1 Dpm1 Nus1 Atp6v0a2 Alg9 Alg2 Magt1 Igfals Dpm3 Srd5a3 Ap4e1 Stt3a Alg13
Dhrsx Stt3b Alg8 Vma22 Dicer1 Man2b2 Dolk Atp6ap1 Dph1 Dpm2 Alg12 Mpi Vma12
